# PAPAVERINE HYDROCHLORIDE BOSS

Organism: Homo sapiens
Source: Enrichr library DSigDB
Set type: genes related to a drug: targets, kinase assay hits, perturbation signatures and literature links
Resource: http://tanlab.ucdenver.edu/DSigDB/DSigDBv1.0/

Genes (23):
NPY2R, NR2F2, PDE10A, NPY1R, USP1, S1PR3, DDR2, ESR1, CYP3A4, PADI4, ABCB1, AR, NFE2L2, GAPDH, SENP6, SENP8, DRD1, SLC5A7, ALDH7A1, PSIP1, CASP6, HPGD, TDP1
